SF295_CENTRAL_NERVOUS_SYSTEM
Homo sapiens, Harmonizome dataset CCLE Cell Line Proteomics

Glioblastoma cell line (Cancer Cell Line Encyclopedia)

Link: https://depmap.org/portal/cell_line/SF295_CENTRAL_NERVOUS_SYSTEM
Set type: cell line
Association: gene-cell line associations by differential expression of genes across cell lines
Measurement: protein expression by mass spectrometry

Genes (307):
ERCC3, RAB33A, SGSH, SERF2, CDC45, KDM5A, RLIM, PLPP2, STBD1, RBM19, TMT1A, CLDND1, EPM2AIP1, GHITM, SLC23A2, TMBIM1, NOS3, PRXL2A, PRG2, TINAGL1, MZT1, MRPL3, CYRIA, HSD17B8, GAN,
VPS16, NIPSNAP2, C1R, TMEM165, GCK, PI4KB, GPCPD1, CARS2, ZC3H6, TCP11L1, CRYAB, AAR2, TSEN2, GOLGA4, NADSYN1, TUBGCP5, EXT1, CKAP5, TMED2, RB1CC1, SLC39A8, MICU1, TMEM134, SRD5A3, WDR12,
XPO6, ZMYND8, BDH1, LMO7, CPAP, TRMT2A, SEC24A, EIF5, RHOD, NCKIPSD, USP32, SND1, RAB12, CCDC93, SLC44A1, CCNDBP1, CLPTM1L, CCT5, KDM1B, EXOC2, TAF5L, TNS4, FDXR, CPSF7, FRMPD3,
PKP2, MTA1, PRDX6, MVK, FKBP8, EFTUD2, ATP6V1D, TXNDC11, GANAB, CPEB3, KYAT3, RANGAP1, TXNDC9, DCHS2, CHD7, UEVLD, TJP2, DCTN2, MARK1, PPP1R9B, SH3BP4, TCOF1, NDRG2, TRIM72, AP2A1,
ATP13A3, NCR3LG1, ACP5, ORC4, FOXRED1, INTS6, DENR, TM9SF1, GNG5, THUMPD3, PLEK2, PHC2, SYTL1, MED27, CASP5, FYTTD1, CYP27A1, ZNF407, ARMH3, NOMO1, DACH1, ENOSF1, USP40, EIF5A2, DCP2,
INTS8, MIA2, RAB27A, CAPZA1, CCT8, FARP1, LLGL2, MFF, VPS33A, PARP2, HSPA1L, RPS21, ERCC8, ZFYVE16, PLCG1, METTL5, DHCR24, TNRC6C, CPVL, ZCCHC7, THOC5, PIGO, DAB2IP, EDEM3, RAB6A,
LMNB2, GSKIP, EIF2B5, LPIN3, VWA5A, PPP2R5A, NCOR2, ITGA3, NIFK, NOP2, ANKMY2, ARRDC1, NOMO2, GET1, LUM, NSF, OSBPL8, ANXA4, ADI1, ZCCHC8, PCBP2, GORASP2, DNAJC16, PCBP3, INTS1,
PEX2, AEBP2, KNTC1, MSRB3, TASOR2, AARSD1, RBM15B, BTBD2, FASTKD4, CNIH4, TPX2, PCLAF, SMCHD1, PLIN2, CCNYL1, PUM1, TARBP1, ANAPC4, STARD9, TENM3, ISOC1, MAPK12, TCF25, GSTCD, DHCR7,
SPATS2L, POLR2L, ACTR3, UQCRB, ZNF512, HADHB, SLC61A1, NCKAP1, STC1, TNKS, TRPC4, PREPL, BLVRB, CYBRD1, ATF6, MRPS30, PLEKHA7, SLC12A4, EZH1, CYP51A1, GSTM1, PWWP2B, MAN1A1, MGST1, MINDY2,
RNGTT, SLC25A10, EPHX2, PABPC1, WDR45, AK4, TTC39C, KHDRBS1, GPBP1L1, ECE2, RALGAPB, SCCPDH, ESYT2, KLHL11, FECH, DNAJC25, CPTP, WDR75, PTPRM, PTGR1, N4BP2, GTPBP6, PRKD3, KRT8, ATAD2,
BROX, PACC1, SIGMAR1, REEP4, OTUD5, SRPK1, BCL9L, UBR1, RAB11FIP1, DDX10, ZNF277, PFAS, RRAGA, PAXBP1, CSTF3, PSMB1, EIF4G3, TCF7L2, IKZF2, CLCN3, FBXO5, DNAJC7, PM20D2, SCAMP2, RMND1,
CYRIB, SCO1, CHTF18, APOBEC3B, IPO13, TENM2, ATF3, SC5D, TMEM51, FLII, PSMG1, CC2D1B, SNX11, B3GNT2, BPNT1, CTPS2, ZNF280C, MAP2K1, FAM133B, FGD6, LPCAT3, REEP6, RIOK2, ORMDL2, PNKD,
FUCA2, MAP3K2, ZNF8, PNPLA6, ARB2A, MED14, DCP1A
